SON (SON DNA and RNA binding protein)
Homo sapiens, ChEA3 tissue library, upper GI

Content: genes co-expressed with the factor in samples of this tissue

Co-expressed genes (300):
AKAP9 RP1 CFAP70 ADGB CDHR3 LRRIQ1 CDHR4 EFHC1 HYDIN PTRH1 KIF27 DNAAF1 RP11-481N16.1 CIB4 BEST4 RP11-175B9.2 NEK5 ZNF859P TMEM190 KATNBL1P6 RP11-340E6.1 TMEM174 RP11-21M7.2 HSPE1P25 CCDC17
NPM1P52 RSPH10B DNAH7 CFAP91 DNAH10 AC026348.1 RP11-175P19.2 ZBBX CCDC66 TTC23L DIO1 CFAP43 ANKRD36 CFAP47 DNAH9 CD164L2 RPL19P18 PRSS30P DYNC2I1 DNAH12 AGR3 DYNC2H1 ARMC3 PSENEN PDCL3P4
DTHD1 ERICH3 NPHP1 RGS22 CFAP210 CAPS ANKRD66 LRRC71 CFAP44 TMEM231 AADAC DNAI1 DRC12 DLEC1 RP11-569D9.5 ECT2L RPL29P2 FXYD3 ZNF506 CFAP100 RP11-229A12.2 SLC16A6P1 VWA3A RFX2 RPSAP9
SLC7A2 MOK CFAP57 DRC3 NME5 MAP9 ANKK1 TMEM59 XPA RP11-318G8.2 AK7 LDLRAD1 FAM47E CFAP73 SPAG6 MRPS5 MTRNR2L12 USP50 STYXL2 ANKRD36BP2 NDUFB11 LRRC10B SCAF11 TOGARAM2 SLC9C2
PHIP CEP162 IFT88 ANKRD36B CFAP251 PNISR ODF2L RUFY2 DPY30 CSPP1 CIMAP1B ARGLU1 AHI1 KIF19 ODAD2 CFAP96 HMGN3 CEP126 ZNF738 SREK1 MIS18BP1 ASXL2 ZNF799 TTC34 EPB41L4B
TSNAXIP1 POU4F1 MAT1A NEK10 ZNF585A CES4A DNAI4 SH3GL3 RGS9 HOGA1 RFX3 IFT38 BBOF1 ANKDD1B KMT2E CES1 ZNRD2 STX8 CLK4 CLXN DZIP1L CCL15 HSP90AB4P C19orf18 TMEM232
BRD8 MAPK15 VWA3B PTN MS4A8 C8orf76 FAM227A ZNF454 SNTN DLC1 C11orf16 GON4L CEP290 COPS9 TNNI3 OTUD1 ZKSCAN1 DNAH3 FANK1 NR2C1 CWF19L2 DRC9 SAPCD1 PFDN1 DNAH6
TMEM143 TIPE1 ZNF621 GPC6 CUBN RPS25 SLC9C1 DYNLT1 MAP1A ANKHD1 GNPTG INTU MAGED2 TSPAN3 PPIG YTHDC1 CIB1 ANKUB1 CCDC162P TTC29 WDR83OS CCDC78 NTAN1P2 KNOP1 CTSW
RPS28 GCC2 SLC2A12 GPBP1 TMEM151B ANKRD36C ARMCX3 C5orf15 RBM39 CIMIP2A LRRC19 ITGB3BP ZNF33A SPATA6 SLC35E4 ZNF204P RPS23P10 ZNF678 RP11-15G8.1 MFAP4 ERICH1 AADACL2 HOXA6 MSTO2P CFAP221
RPS27 ZNF836 THAP7 CC2D2A FSAF1 SLAIN2 ATP5IF1 WI2-1896O14.1 AQP6 MRPL43 TTLL6 RABAC1 BMP4 CCDC33 ANKRD10 RAB11FIP2 RP11-153I24.5 HMGN1 TECRL SERINC5 ANOS1 AGBL2 CHD6 CFAP65 DOCK8-AS1
NDUFA1 CIRSR OR10AE1P LMNTD1 PTPRA CTD-3105H18.14 RP11-638I8.1 DYNLRB2 CFAP36 RDH13 SRP14 DOC2A SLC27A2 CRYGS CGREF1 MORN5 SYS1 OLFML3 CTH RP11-64D22.1 TAMM41 APELA CLEC18A N4BP2L2 SERF2
IFI27L2 RPS15 RABL2A SNRPCP13 MDK RP11-631M6.2 CFAP157 MINDY4 GUCY1B1 GIPR RP11-333E13.4 CYP27C1 ALMS1P1 DENND6B SNRPCP9 LUC7L3 EFCAB7 GET1 RGPD2 RPS19 RP11-444E17.6 TBC1D3L DNAAF10 SMARCE1 LRRC39
